NCIH716_LARGE_INTESTINE
Homo sapiens, Harmonizome dataset CCLE Cell Line Proteomics

Colon Adenocarcinoma cell line (Cancer Cell Line Encyclopedia)

Link: https://depmap.org/portal/cell_line/NCIH716_LARGE_INTESTINE
Set type: cell line
Association: gene-cell line associations by differential expression of genes across cell lines
Measurement: protein expression by mass spectrometry

Genes (333):
WDR54, SPRYD3, TMEM106B, GPRC5A, H1-1, PHF23, MPP1, SUFU, HK3, SLC25A29, COX7A2L, GSK3B, BLOC1S6, PRXL2B, PTTG1IP, EDEM1, YIPF3, NEDD4L, LYST, MYO5B, USP38, NR3C2, TMC4, EEIG2, STAG1,
CORO2B, TRMT5, NSUN4, PABPN1, EIF2B5, CCSER2, TERF2, PDCD6, TMEM131L, TDRKH, BNIP3, NCAPH, NAAA, MARCHF5, DOCK1, CDKN1A, BCAS1, IFIT2, TNIK, DNAJC21, PDHX, VPS18, NPRL2, ANKRD30A, ACOX3,
ZNF552, RPS6KB1, POLR2A, SYNPO, FAM50B, TPBG, SEMA3A, PLTP, RNF113A, AUTS2, RPL17, CD109, PABPC1L, ORC1, RBAK, RTF1, RBMXL3, PTAR1, RBM10, STS, DHX8, TOR4A, SHARPIN, DDIT3, BNIP3L,
SIAE, CEACAM1, OLA1, ELL2, MRPL9, MTERF3, PNKP, FAM185A, HMGXB3, RGS10, HOXB9, G6PD, FST, NFXL1, MMP14, FHIT, ELAC2, KIF11, ARAP3, RBIS, ACACB, TBC1D20, BLTP3A, P2RX4, TNFRSF10D,
TJP1, ANAPC7, DNAL4, RDH14, ADISSP, KBTBD4, TSC2, MACF1, MIPOL1, ETFB, COA6, ARL6IP1, ZDHHC21, PROM2, PANX1, ECE2, MRTO4, EPS8L3, RPL7A, RNF5, MGST1, ATP11A, NPLOC4, DCAF8, SFXN4,
CTSZ, CALCOCO2, RAB15, SCRN1, SLC25A10, MYH10, COL8A1, SYNJ2BP, TUT4, CELSR1, ZNF326, SUPT6H, ZNF316, IFI35, TMEM132A, COX6C, DDX28, RSF1, ZDHHC17, DDX3X, RAD21, RHOA, ARHGEF5, SYPL1, CCDC91,
CPNE3, FNIP1, SFXN2, PIGO, AIF1, CUX1, VHL, RRP9, PRPF6, RCL1, TMEM245, SPRED1, EXOSC4, SNW1, TMEM115, ZBTB40, RNF187, DDX27, IFFO1, ADH5, ARHGEF28, CPM, RPS4X, CEP164, MBD6,
BIN2, YWHAZ, GABPB1, RANBP3, PPIL1, SMG8, MKLN1, DAB2, SBDS, ERCC4, GRAMD2B, COASY, TRMT2B, JARID2, TBX3, PRMT7, FDFT1, CHCHD5, CSNK1A1, CYB5R4, SPRYD4, TMCO1, MTNAP1, CLIC5, TUBB4A,
TRAPPC2, KIF1B, CSNK1E, CCDC117, AFG1L, PLEK2, RBPMS2, NEDD4, SSRP1, DNAJC15, ANK3, SLIT2, TAOK1, CLMN, ZNF282, NFKB2, TMCC1, SUGP1, HNRNPR, PAK2, FOSL1, SON, RABEP1, SOWAHC, TOR1AIP2,
TAF5L, RBMXL1, CAV2, PLAUR, RAB13, UACA, AUH, PLEKHG3, CHMP1A, L3MBTL2, TTC7A, RRP7A, MCUR1, NAT1, RBSN, UCHL5, DYSF, PPIL2, URB1, DENND11, GNPNAT1, CLCC1, PPDPF, PPP2R5D, TARDBP,
AHCY, PRKD2, TMED9, UHRF2, CD38, EPB41L5, ZNF143, CHPF, GSTP1, GEMIN5, RAB25, TBC1D4, IDI1, EIF2B3, EHD1, STX5, PGD, ANXA6, PON3, CUL5, CNTN1, WDR18, CANT1, DCD, EPHB4,
DAPK1, TPM1, SPCS2, PDE8A, DNAAF5, DRG2, PSD3, DDX49, RIN3, ISG15, MED15, SLC6A9, SPRR3, FBXO28, NLRX1, ZDHHC13, NUP43, LACTB, DDX52, HADHA, MRM2, ALDH1A1, CCDC57, GNG12, RAP2B,
SNX16, SNX18, PBRM1, RPS3A, AKAP8, NAE1, SLC27A1, SMG9, AGPAT3, MARS1, RAB43, SPTAN1, PI4KA, MED10, GAP43, FAM91A1, UNC119, MBNL1, ERGIC1, STAT5A, RDH11, TPCN1, MMP15, CPS1, PIK3CB,
GAPDHS, TUBGCP2, EPHA1, CUTA, EMG1, DDI2, CASP7, LZTFL1
